secondary heart field specification (GO:0003139)
Homo sapiens, miEAA, GO Annotations indirect mature

microRNAs (25):
- hsa-let-7b-5p
- hsa-let-7c-5p
- hsa-let-7d-5p
- hsa-let-7i-5p
- hsa-miR-128-3p
- hsa-miR-135b-5p
- hsa-miR-146a-5p
- hsa-miR-196a-5p
- hsa-miR-21-5p
- hsa-miR-214-3p
- hsa-miR-223-3p
- hsa-miR-23a-3p
- hsa-miR-26b-5p
- hsa-miR-4668-5p
- hsa-miR-499a-3p
- hsa-miR-548ae-3p
- hsa-miR-548ah-3p
- hsa-miR-548aj-3p
- hsa-miR-548am-3p
- hsa-miR-548aq-3p
- hsa-miR-548j-3p
- hsa-miR-548x-3p
- hsa-miR-561-3p
- hsa-miR-7844-5p
- hsa-miR-92a-3p
